Organism: Caenorhabditis elegans
Source: Gene Ontology annotations
Aspect: biological process
Evidence codes: IMP mutant phenotype

Genes annotated directly (1):
- let-653 (Protein let-653): involved in, IMP PMID:27482894

GO term: cuticle pattern formation
The regionalization process that gives rise to the patterns of cell differentiation in the cuticle.
Identifier: GO:0035017
Parent terms: is a regionalization; part of cuticle development
